# Bartter disease type 4A

Organism: Mus musculus
Source: Alliance of Genome Resources disease annotations
Evidence codes: IEA electronic annotation; TAS traceable author statement

A Bartter disease that has material basis in homozygous or compound heterozygous mutation in the BSND gene on chromosome 1p32.

Associated genes (1):
- Bsnd (barttin CLCNK type accessory beta subunit): implicated, TAS (Bsnd<tm1.1Suc>) PMID:21593186; TAS (Bsnd<tm1Tjj>) PMID:18833191 | implicated via orthology, IEA based on BSND (Hsa)

Identifier: DOID:0110145
Synonyms: BARTS4A; Bartter syndrome type 4A; BARTTER SYNDROME, TYPE 4A, NEONATAL, WITH SENSORINEURAL DEAFNESS; BSND; BSND-RELATED CONDITION
Parent terms: is a sensorineural hearing loss; is a Bartter disease
